guanine nucleotide transmembrane transport
Sus scrofa, Gene Ontology annotations

The process in which a guanyl nucleotide is transported across a membrane.

Identifier: GO:1903790
Synonyms: guanyl nucleotide transmembrane transport
Parent terms: is a guanine nucleotide transport; is a purine-containing compound transmembrane transport; is a nucleotide transmembrane transport
Child terms with annotated genes: cyclic-GMP-AMP transmembrane import across plasma membrane (5)
Aspect: biological process
Evidence codes: IEA electronic annotation

Genes annotated directly (1):
- SLC17A9 (solute carrier family 17 member 9): involved in, IEA

Further genes annotated to more specific terms (5):
LRRC8E LRRC8B LRRC8A LRRC8C SHOC2
